Gene set: FLI1 21571218 ChIP-Seq MEGAKARYOCYTES Human (part 1 of 2)
Species: Homo sapiens
Database: Enrichr library ChEA 2022
Study: PMID:21571218
Set type: target genes near binding peaks of a transcription factor in ChIP experiments
Resource: https://maayanlab.cloud/chea3/

Genes (4775):
AAAS, AACS, AADAC, AADAT, AAK1, AAMP, AATF, ABCA3, ABCA4, ABCA7, ABCB5, ABCB9, ABCC1, ABCC10, ABCD3, ABCD4, ABCF3, ABCG1, ABCG8, ABHD10, ABHD2, ABI1, ABR, ABRA, ABT1,
ABTB1, ACACA, ACAP2, ACBD3, ACBD5, ACCS, ACD, ACIN1, ACKR5, ACOT11, ACOT7, ACOT8, ACOX3, ACOXL, ACP1, ACSBG1, ACSBG2, ACSF3, ACSL6, ACSS2, ACTA2, ACTB, ACTL8, ACTN1, ACTN4,
ACTR2, ACTR3, ACTR3C, ACTR6, ACVR1, ACY3, ACYP2, ADAM10, ADAM12, ADAM17, ADAM19, ADAM29, ADAM8, ADAMTS10, ADAMTS13, ADAMTS2, ADAMTS4, ADAMTS7, ADAMTSL3, ADAP1, ADAR, ADAT1, ADAT2, ADAT3, ADCY2,
ADCY6, ADCY7, ADH5, ADI1, ADIPOQ, ADIPOR2, ADK, ADNP, ADORA3, ADRA2A, ADRA2C, ADSL, AFAP1, AFAP1L1, AFF4, AFG2B, AFTPH, AGAP2, AGBL5, AGGF1, AGPAT3, AGPAT5, AGRN, AGRP, AGTRAP,
AHCTF1, AHNAK, AHR, AHRR, AHSG, AIFM1, AIG1, AIMP1, AIP, AIPL1, AK1, AKAP10, AKAP7, AKIRIN1, AKIRIN2, AKNA, AKR1A1, AKR1B1, AKR1E2, AKT2, AKTIP, ALDH9A1, ALDOA, ALG10, ALG10B,
ALG13, ALG1L2, ALG3, ALKBH2, ALKBH4, ALKBH8, ALOX12, ALOX12B, ALOX15B, ALOX5, ALOX5AP, ALPK3, ALS2CL, AMD1, AMDHD1, AMIGO1, AMIGO2, AMOTL1, AMOTL2, AMPD3, AMZ1, AMZ2, ANAPC10, ANAPC13, ANAPC5,
ANGPT1, ANKDD1A, ANKH, ANKLE2, ANKMY1, ANKMY2, ANKRD11, ANKRD12, ANKRD13D, ANKRD17, ANKRD26, ANKRD42, ANKRD44, ANKRD50, ANKRD9, ANKS4B, ANO10, ANO6, ANP32A, ANP32E, ANTXR2, ANTXRL, ANXA11, ANXA4, AP1G1,
AP1M1, AP1M2, AP1S2, AP2A1, AP2B1, AP2S1, AP3B1, AP3B2, AP3M2, AP3S2, AP4B1, AP4E1, APBA2, APBB2, APBB3, APC, APCDD1, APCDD1L, APEH, APH1A, APLN, APLP2, APOL6, APOLD1, APPL2,
APRT, APTX, AQP12B, AQP2, AQR, ARAP1, ARCN1, ARF1, ARF3, ARF4, ARFIP1, ARFIP2, ARHGAP1, ARHGAP15, ARHGAP17, ARHGAP18, ARHGAP19, ARHGAP20, ARHGAP22, ARHGAP24, ARHGAP25, ARHGAP27, ARHGAP30, ARHGAP4, ARHGAP8,
ARHGAP9, ARHGDIB, ARHGEF1, ARHGEF15, ARHGEF17, ARHGEF18, ARHGEF2, ARHGEF3, ARHGEF7, ARID1A, ARID1B, ARID2, ARID3A, ARID3B, ARID5A, ARIH1, ARIH2, ARL2BP, ARL4A, ARL5B, ARL5C, ARL6, ARL6IP5, ARMC10, ARMC5,
ARMC6, ARMC7, ARNT2, ARPC1A, ARPC2, ARPC3, ARPC4, ARPC5L, ARPP19, ARRB1, ARRB2, ARRDC2, ARSA, ARTN, ASAH2B, ASAP2, ASB1, ASB13, ASB3, ASB6, ASB8, ASF1A, ASF1B, ASGR1, ASGR2,
ASH2L, ASMT, ASNS, ASPG, ASPRV1, ASRGL1, ASS1, ASTN2, ASXL2, ATAD1, ATAD2B, ATAD3A, ATF1, ATF3, ATF4, ATG10, ATG16L1, ATG4C, ATG5, ATG7, ATIC, ATM, ATN1, ATP10A, ATP13A1,
ATP13A2, ATP2A2, ATP2A3, ATP2B2, ATP2C2, ATP4A, ATP6V0A2, ATP6V0A4, ATP6V0E2, ATP6V1A, ATP6V1D, ATP6V1E1, ATP7B, ATP8A1, ATP9B, ATPAF1, ATR, ATRIP, ATRN, ATXN2, ATXN3, ATXN7L1, AUP1, AURKB, AUTS2,
AVL9, AZGP1, AZI2, AZIN1, B3GAT3, B3GNT2, B3GNT3, B3GNT7, B4GALT1, B4GALT3, B9D1, BAALC, BAD, BAG1, BAG4, BAG5, BAGE, BAGE3, BAHCC1, BAK1, BANF1, BANP, BAZ1B, BAZ2A, BBC3,
BBS4, BCAN, BCAS1, BCAS2, BCAS4, BCCIP, BCDIN3D, BCKDK, BCL10, BCL11A, BCL2, BCL2L1, BCL2L13, BCL7C, BCLAF1, BCOR, BCORL1, BDH1, BECN1, BEGAIN, BEND7, BET1L, BFAR, BFSP1, BHLHA9,
BID, BIN1, BIN2, BIN3, BIRC2, BIRC6, BIVM, BLM, BLMH, BLOC1S1, BLOC1S2, BLZF1, BMP2K, BMP8B, BMPR1B, BMS1, BNIP2, BNIP3L, BOC, BOLA3, BRCA2, BRF1, BRI3, BRIX1, BRSK1,
BRWD1, BSPH1, BTAF1, BTBD19, BTF3, BTF3L4, BTG1, BTG4, BTK, BTN1A1, BTN2A1, BTN3A2, BTRC, BUB1, BUB3, BUD13, BUD31, BYSL, BZW1, C1GALT1C1, C1QBP, C1QTNF6, C1RL, C1S, C2CD2L,
C3, C9, CA13, CA4, CAB39, CABIN1, CABLES1, CACNA1A, CACNA1B, CACNA1C, CACNA1I, CACNA2D4, CACNB1, CACNB2, CACNB4, CAD, CADM2, CAGE1, CALCOCO1, CALCRL, CALM1, CALM3, CALR3, CALU, CAMK2B,
CAMK2G, CAMSAP1, CAMTA1, CAMTA2, CAP1, CAPG, CAPN10, CAPN12, CAPN13, CAPN5, CAPN8, CAPNS1, CAPRIN2, CAPZA1, CARD8, CASP8, CASS4, CATSPER1, CBFA2T3, CBLC, CBR4, CBX4, CBX7, CBX8, CBY3,
CC2D1B, CCBE1, CCDC102B, CCDC12, CCDC122, CCDC127, CCDC134, CCDC137, CCDC142, CCDC148, CCDC15, CCDC150, CCDC157, CCDC22, CCDC25, CCDC28A, CCDC3, CCDC30, CCDC33, CCDC38, CCDC51, CCDC57, CCDC59, CCDC68, CCDC69,
CCDC71, CCDC77, CCDC8, CCDC88C, CCDC9, CCDC97, CCK, CCL16, CCL19, CCL25, CCL27, CCL5, CCNB1, CCNB1IP1, CCND3, CCNH, CCNI, CCNJ, CCNJL, CCNL1, CCNT1, CCNT2, CCPG1, CCR1, CCR3,
CCR7, CCT2, CCT3, CCT5, CCT6B, CCT8, CD109, CD14, CD164, CD180, CD19, CD1A, CD1C, CD1D, CD226, CD27, CD276, CD2BP2, CD33, CD34, CD36, CD3D, CD3E, CD4, CD46,
CD47, CD55, CD58, CD6, CD68, CD7, CD81, CD82, CD83, CD9, CD93, CD99, CDC123, CDC16, CDC26, CDC27, CDC37, CDC37L1, CDC42, CDC42BPA, CDC42EP3, CDC42SE1, CDC42SE2, CDC50A, CDC5L,
CDC7, CDCA5, CDCP1, CDH12, CDH13, CDH22, CDH23, CDH26, CDH4, CDK2AP1, CDK2AP2, CDK4, CDK5, CDK5R2, CDK5RAP1, CDK5RAP3, CDKAL1, CDKL1, CDKL3, CDKL5, CDKN1A, CDKN2D, CDS2, CDV3, CDYL2,
CEACAM18, CEACAM21, CEACAM8, CEBPZ, CECR2, CEL, CELA1, CELA3A, CELSR1, CELSR2, CELSR3, CENPM, CENPN, CENPP, CENPQ, CENPT, CEP120, CEP135, CEP250, CEP350, CEP63, CEP72, CEP76, CERK, CES2,
CES3, CFAP263, CFDP1, CFL1, CFLAR, CGRRF1, CHADL, CHCHD2, CHCHD3, CHCHD4, CHCHD5, CHCHD6, CHD1, CHD1L, CHD2, CHD5, CHD9, CHERP, CHI3L2, CHIC2, CHKA, CHMP1A, CHMP1B, CHMP2A, CHMP4B,
CHMP5, CHMP7, CHN2, CHODL, CHORDC1, CHPF, CHPF2, CHRAC1, CHRM3, CHRNB1, CHRNB3, CHRNE, CHST1, CHST11, CHST12, CHST13, CHST15, CHST5, CHST6, CHSY1, CHURC1, CIAO1, CIAPIN1, CIC, CINP,
CIRBP, CIRSR, CISH, CITED2, CKLF, CKS2, CLASP1, CLCN2, CLCN3, CLCN6, CLDN10, CLDND2, CLEC10A, CLEC1A, CLEC3B, CLEC9A, CLIC4, CLINT1, CLK2, CLMN, CLN5, CLN8, CLP1, CLPP, CLPTM1,
CLPTM1L, CLRN3, CLSPN, CLSTN3, CLTA, CLTC, CLYBL, CMAS, CMIP, CMKLR1, CMPK2, CMTM3, CMTM4, CMTM7, CNBP, CNDP2, CNGB3, CNNM2, CNOT10, CNST, CNTN2, CNTNAP2, COG3, COG4, COG6,
COG7, COG8, COL18A1, COL20A1, COL23A1, COL24A1, COL25A1, COL4A2, COL6A1, COL6A2, COL6A3, COLEC11, COLEC12, COMMD10, COMMD2, COMMD4, COMMD5, COMMD9, COMTD1, COPA, COPB2, COPE, COPS2, COPS3, COPS5,
COPS7A, COPS7B, COQ3, COQ4, COQ6, COQ9, CORO1C, CORO6, COTL1, COX10, COX16, COX17, COX18, COX4I1, COX5B, COX6A1, COX6B1, COX7C, COX8A, CPA6, CPAMD8, CPAP, CPEB2, CPEB4, CPLX2,
CPN1, CPNE1, CPNE8, CPNE9, CPSF3, CPSF7, CPT1A, CPT1C, CPT2, CR2, CRADD, CRBN, CREB3, CREB3L2, CREBZF, CREG2, CRELD2, CREM, CRIM1, CRIPT, CRK, CRKL, CRLF2, CRNKL1, CROCC,
CRTAC1, CRTC2, CRTC3, CRY2, CRYAA, CRYBB1, CRYGN, CRYGS, CRYL1, CRYZ, CSAD, CSDE1, CSF1, CSF1R, CSF2RA, CSF2RB, CSK, CSMD1, CSNK1A1, CSNK1D, CSNK1G2, CSNK2A1, CSRNP1, CSRP1, CST3,
CST8, CSTF2, CSTF2T, CTBP2, CTCF, CTDP1, CTDSP2, CTDSPL, CTF1, CTNNB1, CTNNBIP1, CTNND2, CTR9, CTSA, CTSC, CTSD, CTSE, CTSG, CTSZ, CTTN, CTTNBP2, CTU1, CUL2, CUL7, CUTA,
CUX1, CUX2, CWC15, CWC22, CWF19L2, CX3CR1, CXCL14, CXCL17, CXCL2, CXCR4, CXXC1, CYB561D2, CYB5R4, CYFIP1, CYFIP2, CYP11A1, CYP19A1, CYP1A2, CYP24A1, CYP2A6, CYP2F1, CYP2W1, CYP46A1, CYP4A22, CYP4F2,
CYP4V2, CYTH2, CYTH4, CYTL1, DAB1, DAB2IP, DACT3, DAD1, DAGLB, DAND5, DAO, DAP, DAPK3, DAZAP2, DAZL, DBF4, DBF4B, DBI, DBNDD1, DBNL, DBT, DCAF11, DCAF12, DCAF13, DCAF16,
DCAF5, DCAF8, DCAKD, DCDC1, DCLK3, DCLRE1A, DCLRE1B, DCLRE1C, DCP1A, DCP1B, DCP2, DCST1, DCTD, DCTN2, DCTN3, DCTN4, DCTN5, DCUN1D3, DDA1, DDB1, DDIT3, DDIT4, DDO, DDOST, DDRGK1,
DDX11, DDX17, DDX18, DDX19A, DDX19B, DDX21, DDX27, DDX42, DDX46, DDX47, DDX49, DDX5, DDX50, DDX55, DDX56, DECR1, DEF6, DEFB115, DEGS2, DENND2A, DENND2D, DENND3, DENND4A, DENND4B, DEPDC1B,
DEPDC4, DEPDC5, DERL1, DET1, DFFB, DGCR6, DGKD, DGUOK, DHCR7, DHDDS, DHPS, DHRS13, DHRS2, DHRS3, DHRS7, DHRS7B, DHRSX, DHTKD1, DHX30, DHX32, DHX33, DHX34, DHX36, DHX37, DHX38,
DHX8, DIABLO, DIDO1, DIO2, DIO3, DIP2C, DIS3, DIS3L2, DKK3, DLC1, DLD, DLEC1, DLEU7, DLG2, DLGAP1, DLGAP2, DLGAP3, DLK1, DLL4, DLST, DLX3, DMAP1, DMBX1, DMRT1, DMRTA2,
DMTF1, DMWD, DNAH10, DNAH11, DNAH2, DNAH6, DNAH8, DNAH9, DNAJA2, DNAJA3, DNAJB12, DNAJB14, DNAJB6, DNAJB9, DNAJC1, DNAJC12, DNAJC14, DNAJC15, DNAJC16, DNAJC2, DNAJC24, DNAJC28, DNAJC5B, DNAJC6, DNAJC7,
DNM1, DNM2, DNM3, DNMT1, DNMT3A, DNTTIP1, DNTTIP2, DOCK1, DOCK5, DOCK6, DOK7, DOT1L, DPAGT1, DPEP1, DPEP2, DPEP3, DPH1, DPH2, DPH3, DPM2, DPM3, DPP6, DPP7, DPP8, DPP9,
DPY19L3, DPY19L4, DPYSL2, DR1, DRC10, DRC4, DRC8, DRC9, DRD5, DRGX, DSC3, DSCC1, DSN1, DSPP, DTD1, DTHD1, DTNB, DTNBP1, DUS3L, DUSP1, DUSP10, DUSP12, DUSP16, DUSP22, DUSP3,
DUSP4, DUSP5, DUSP6, DUSP7, DYNC1H1, DYNC1I2, DYNLL1, DYNLL2, DYNLRB1, DYRK1A, DYRK4, E2F3, E2F4, E2F6, EAF1, EAPP, EBAG9, EBF1, EBF2, EBNA1BP2, ECD, ECE1, ECE2, ECHDC1, ECHDC2,
ECSCR, EDC3, EDEM1, EDEM2, EEA1, EED, EEF1B2, EEF1G, EEF2K, EEFSEC, EEIG1, EEIG2, EFCAB3, EFEMP2, EFHC1, EFNA5, EFNB2, EFNB3, EFTUD2, EGF, EGFL7, EGLN1, EGLN2, EGR1, EGR3,
EHBP1, EHD3, EHD4, EHHADH, EHMT1, EID1, EID2B, EID3, EIF1, EIF1AD, EIF2B2, EIF2B4, EIF2B5, EIF2S2, EIF2S3, EIF3A, EIF3B, EIF3D, EIF3G, EIF3H, EIF3I, EIF3K, EIF3L, EIF3M, EIF4A1,
EIF4B, EIF4E2, EIF4EBP1, EIF4EBP2, EIF4ENIF1, EIF5, EIF5A2, EIF6, ELAC2, ELAVL1, ELF1, ELF2, ELF5, ELFN1, ELK3, ELK4, ELL, ELMO1, ELMOD2, ELOF1, ELP2, ELP3, EME1, EME2, EMG1,
EMID1, EMILIN1, EML1, EML2, EN1, ENG, ENO1, ENOPH1, ENOX2, ENTHD1, ENTPD4, ENTPD6, ENY2, EPB41, EPB41L4A, EPB41L5, EPC2, EPDR1, EPHA1, EPHA8, EPM2AIP1, EPN1, EPOR, EPS15, EPS15L1,
EPS8L3, EPSTI1, ERBB2, ERC1, ERC2, ERCC1, ERCC3, ERCC5, ERF, ERG, ERGIC1, ERH, ERI1, ERI2, ERICH1, ERLEC1, ERLIN1, ERLIN2, ERN1, ERP44, ESAM, ESCO1, ESM1, ESR2, ESRP2,
ESYT1, ETF1, ETFA, ETS2, ETV1, ETV2, ETV3, ETV5, EVL, EXD2, EXD3, EXOC1, EXOC2, EXOC4, EXOC6, EXOC6B, EXOC8, EXOSC1, EXOSC3, EXOSC4, EXOSC5, EXOSC8, EXT1, EXTL2, EYA3,
EZH2, EZR, F11R, F2R, F2RL1, F2RL3, F7, FAAH, FABP6, FADD, FADS1, FADS2, FAF1, FAF2, FAH, FAIM2, FAM110A, FAM110C, FAM111B, FAM114A2, FAM120B, FAM124A, FAM149B1, FAM156B, FAM161A,
FAM161B, FAM162B, FAM168A, FAM171B, FAM174A, FAM177B, FAM178B, FAM193A, FAM20C, FAM24B, FAM43A, FAM50B, FAM53B, FAM78A, FAM81A, FAM86B2, FAM89B, FAM8A1, FAM9C, FANCD2, FANCF, FANCI, FANK1, FAP, FAR2,
FARS2, FARSA, FASTKD4, FASTKD5, FAT1, FAU, FBL, FBN3, FBRS, FBRSL1, FBXL15, FBXL17, FBXL19, FBXL5, FBXL7, FBXO15, FBXO21, FBXO28, FBXO31, FBXO32, FBXO33, FBXO38, FBXO4, FBXO45, FBXO46,
FBXO8, FBXW11, FBXW2, FBXW4, FBXW7, FBXW8, FBXW9, FCER1G, FCGR2A, FCGRT, FCHSD2, FEM1A, FEN1, FGD6, FGF14, FGF18, FGFBP1, FGFBP2, FGFBP3, FGFR3, FGFR4, FHL3, FHOD1, FIBP, FIS1,
FITM2, FIZ1, FKBP14, FKBP1A, FKBP4, FKBP5, FKRP, FLI1, FLOT2, FLT1, FLYWCH2, FMNL1, FMNL3, FNBP1, FNBP4, FNDC3B, FNTB, FOS, FOSB, FOSL1, FOSL2, FOXA2, FOXD2, FOXI2, FOXJ3,
FOXK1, FOXK2, FOXN2, FOXO1, FOXP4, FPGT, FRG1, FRG2, FRG2C, FRMD3, FRMD8, FRS2, FRY, FSCN1, FSIP1, FSTL4, FTH1, FTSJ3, FUBP3, FUCA2, FUNDC2, FUT1, FUT4, FUT8, FYRD1,
FYTTD1, FZD2, FZD7, G3BP1, G3BP2, G6PD, GAB1, GAB3, GABBR2, GABPA, GABPB1, GABPB2, GADD45B, GADD45G, GAK, GAL3ST2, GALK2, GALNS, GALNT1, GALNT10, GALNT13, GALNT2, GALNT7, GAPDH, GAPVD1,
GATA4, GATAD1, GATAD2A, GBE1, GBP5, GCH1, GCLC, GCNT3, GCOM1, GDAP1, GDAP2, GDF15, GEMIN4, GEMIN7, GFI1B, GFM1, GFM2, GFOD1, GFOD2, GFPT2, GGA1, GGNBP2, GGPS1, GGT7, GGTA1,
GGTLC2, GHDC, GHR, GHRL, GIN1, GINS2, GIPR, GIT2, GJA4, GJA5, GJA8, GJB2, GJB7, GJC3, GLA, GLB1L, GLCCI1, GLCE, GLDC, GLE1, GLI4, GLIPR2, GLIS1, GLO1, GLRA3,
GLRX3, GLT6D1, GLT8D1, GLTPD2, GLYATL1, GLYATL2, GLYCTK, GMCL1, GMFG, GMNN, GMPR2, GNA12, GNA13, GNA14, GNA15, GNAI1, GNAI2, GNAI3, GNAL, GNAQ, GNAT3, GNB4, GNB5, GNE, GNG12,
GNG2, GNG5, GNG7, GNG8, GNL2, GNLY, GNPDA2, GNPTG, GNRH2, GNS, GOLGA1, GOLGA2, GOLGA3, GOLGA5, GOLGA7, GOLIM4, GOLT1B, GON4L, GOPC, GORAB, GORASP2, GOSR1, GOSR2, GOT2, GP1BA,
GP5, GP6, GPAA1, GPATCH1, GPATCH2, GPBP1L1, GPC1, GPC5, GPI, GPIHBP1, GPR107, GPR108, GPR12, GPR137B, GPR141, GPR142, GPR20, GPR25, GPR35, GPR6, GPR61, GPR68, GPR88, GPRC5C, GPRIN1,
GPRIN2, GPT2, GPX1, GPX4, GRAMD1A, GRAMD4, GRAP2, GRB10, GRB2, GRID1, GRID2, GRIK1, GRIN1, GRIN2D, GRIP2, GRK5, GRK6, GRM1, GRM2, GRPEL2, GRSF1, GRWD1, GSC2, GSDMA, GSG1,
GSK3A, GSK3B, GSN, GSPT1, GSPT2, GSR, GSTCD, GSTO1, GSTO2, GSTZ1, GSX2, GTF2F1, GTF2F2, GTF2H1, GTF2H5, GTF3A, GTF3C1, GTF3C2, GTF3C3, GTF3C5, GTF3C6, GTPBP3, GTPBP4, GTSE1, GTSF1L,
GUK1, GYG1, GYPC, GZF1, GZMB, HADHA, HARS2, HAT1, HAUS5, HAUS6, HAUS8, HAX1, HBEGF, HBP1, HCFC1, HCLS1, HCST, HDAC10, HDAC11, HDAC4, HDAC9, HDHD2, HDLBP, HEATR1, HEATR5A,
HEATR5B, HECA, HECW2, HEG1, HELQ, HELZ, HEMK2, HEPACAM, HERC1, HERC4, HERPUD2, HES5, HEXA, HEXIM1, HEXIM2, HEY1, HEY2, HIBCH, HIC1, HIF1AN, HIGD2A, HIGD2B, HINFP, HINT2, HIP1,
HIPK2, HIRA, HIRIP3, HIVEP1, HIVEP2, HIVEP3, HJURP, HLCS, HM13, HMBS, HMG20A, HMGCS1, HMGN1, HMGN4, HMGXB3, HMOX1, HMOX2, HNF4A, HNRNPA0, HNRNPA1, HNRNPA1L2, HNRNPA2B1, HNRNPD, HNRNPF, HNRNPH1,
HNRNPK, HNRNPL, HNRNPUL1, HNRNPUL2, HOMER1, HOMER2, HOOK2, HOXB1, HPCA, HPCAL1, HPN, HPS5, HPSE2, HRH2, HS6ST1, HSBP1, HSCB, HSD17B12, HSD17B2, HSP90AB1, HSPA12A, HSPA4, HSPA5, HSPA9, HSPBP1,
HSPG2, HTATIP2, HTR1E, HTR2A, HTR3C, HTR3E, HTR5A, HTRA2, HTT, HYDIN, ICA1, ICAM1, ICAM2, ICAM5, ICOSLG, ID3, IDE, IDH3B, IDI1, IER2, IER5, IFFO1, IFFO2, IFI16, IFNA14,
IFNA5, IFNAR1, IFNAR2, IFNGR2, IFRD1, IFT122, IFT172, IFT57, IFT70A, IFT70B, IFT74, IGBP1, IGF1, IGF1R, IGF2, IGFBP4, IGFBP5, IGFBP7, IGSF10, IGSF22, IK, IKZF4, IL10RA, IL12RB1, IL15RA,
IL16, IL17D, IL17RE, IL1A, IL1B, IL1RAPL1, IL2, IL21, IL21R, IL2RB, IL31RA, IL3RA, IL4R, IL6ST, IL7, ILDR1, ILF3, IMMT, IMP4, IMPA1, IMPA2, INF2, ING1, ING2, ING4,
INHBB, INHBC, INO80B, INO80C, INO80E, INPP4A, INPP4B, INPP5A, INPP5B, INPP5D, INPP5F, INS-IGF2, INSIG1, INSIG2, INSR, INTS1, INTS10, INTS12, INTS2, INTS3, INTS4, INTS5, INTS6, INTS8, INTS9,
INVS, IPO4, IPO7, IPPK, IQCC, IQCF6, IQGAP1, IQGAP2, IQGAP3, IQSEC1, IRAK1, IRAK2, IRAK3, IRF1, IRF2, IRF5, IRF8, IRF9, IRGQ, IRS2, IRX2, ISY1, ITFG1, ITFG2, ITGA11,
ITGA3, ITGA4, ITGA5, ITGAE, ITGAL, ITGAV, ITGB1, ITGB1BP1, ITGB5, ITGB6, ITK, ITPA, ITPKB, ITPKC, ITPR1, ITPR3, ITPRIP, ITSN1, IVD, IVNS1ABP, IZUMO1, JAGN1, JAK2, JAK3, JARID2,
JDP2, JMJD4, JOSD1, JOSD2, JPH4, JUNB, JUND, JUP, KANK1, KANK4, KAT2A, KAT5, KATNA1, KAZALD1, KBTBD11, KBTBD12, KBTBD2, KBTBD4, KBTBD8, KCNAB2, KCNF1, KCNG3, KCNIP1, KCNIP2, KCNJ12,
KCNK12, KCNMA1, KCNN3, KCNQ1, KCNQ2, KCTD1, KCTD10, KCTD16, KCTD2, KCTD5, KCTD7, KDM1B, KDM2A, KDM3A, KDM4B, KDM4C, KDM5A, KDM5B, KDM5C, KDM6B, KHDRBS1, KIAA0232, KIAA0319L, KIAA0513, KIAA0753,
KIAA1958, KIF13A, KIF14, KIF18A, KIF1C, KIF20B, KIF21B, KIF23, KIF26B, KIF2A, KIF2C, KIF3B, KIF4A, KIF5C, KIF6, KIF9, KIFAP3, KIFC3, KIN, KIRREL3, KISS1, KLC1, KLF10, KLF16, KLF17,
KLF2, KLF3, KLF5, KLF6, KLF7, KLF9, KLHDC10, KLHDC2, KLHDC4, KLHL18, KLHL20, KLHL23, KLHL28, KLHL3, KLHL31, KLHL36, KLHL9, KPNA4, KPNA5, KPNB1, KRABD2, KRCC1, KREMEN1, KRI1, KRR1,
KRT1, KRT17, KRT76, KRT77, KRTCAP2, KSR1, KSR2, KTI12, L3MBTL2, L3MBTL3, LACTB, LAMA3, LAMB3, LAMC3, LAPTM4B, LAPTM5, LARP7, LARS2, LAS1L, LASP1, LATS1, LBH, LBR, LCMT1, LCMT2,
LCN2, LCN9, LCOR, LCP1, LCP2, LCT, LCTL, LDB1, LDHA, LDLR, LDLRAD3, LEFTY1, LEKR1, LEMD1, LEMD3, LENG1, LFNG, LGALS1, LGALS12, LGALS2, LGALS3, LGALS7, LGI2, LHFPL4, LIG1,
LIG4, LIMD1, LIMD2, LIMK2, LIN7A, LIN7C, LINGO3, LIPA, LIPC, LIPE, LIPH, LIPT1, LIPT2, LLPH, LMAN2, LMBRD1, LMBRD2, LMF1, LMNA, LMNB2, LMO1, LMO2, LMOD1, LMTK3, LOC93622,
LONP1, LONP2, LOXL1, LPAR1, LPGAT1, LPIN3, LPXN, LRBA, LRCH1, LRCH4, LRFN3, LRIG2, LRP10, LRP3, LRP5, LRPAP1, LRRC1, LRRC20, LRRC25, LRRC27, LRRC32, LRRC37B, LRRC45, LRRC46, LRRC47,
LRRC49, LRRC61, LRRC8A, LRRC8B, LRRC8D, LRRFIP1, LRRIQ3, LRSAM1, LRTOMT, LRWD1, LSG1, LSM1, LSM10, LSM14B, LSM3, LSM4, LSM5, LSM7, LSM8, LTA4H, LTB4R, LTBP1, LTBR, LTV1, LUC7L,
LUZP1, LY6H, LYAR, LYL1, LYN, LYPD5, LYPD6B, LYPLA1, LYPLA2, LYPLAL1, LYRM1, LYRM7, LYSMD1, LYZL1, LYZL2, LYZL6, LZTFL1, LZTS2, M6PR, MACF1, MAD1L1, MAD2L1, MAD2L1BP, MADD, MAFA,
MAFK, MAGED2, MAGEF1, MAGEH1, MAGI2, MAGIX, MAGOH, MAGOHB, MAK16, MAL, MAMDC2, MAML1, MAML3, MAN1B1, MAN1C1, MAN2C1, MANBA, MANBAL, MANF, MAP1LC3B, MAP1LC3B2, MAP1S, MAP2K1, MAP2K2, MAP2K3,
MAP2K7, MAP3K1, MAP3K13, MAP3K14, MAP3K3, MAP3K5, MAP3K6, MAP3K7, MAP3K8, MAP4K3, MAP6, MAP7, MAP7D1, MAPDA, MAPK13, MAPK14, MAPK1IP1L, MAPK7, MAPK8IP3, MAPKAP1, MAPKAPK3, MAPKBP1, MARCKSL1, MARCO, MARK3,
MARS2, MARVELD1, MAS1, MASP1, MAST4, MATN2, MAX, MBD1, MBD3L1, MBD5, MBNL1, MBOAT1, MBOAT7, MBP, MBTPS2, MC1R, MCAT, MCM3AP, MCM7, MCM8, MCPH1, MCRS1, MCTP1, MDGA1, MDGA2,
MDH1, MDH2, MDM4, MDN1, ME2, ME3, MED10, MED11, MED13L, MED14, MED15, MED17, MED18, MED20, MED23, MED26, MED29, MED31, MED6, MEF2A, MEF2B, MEF2D, MEFV, MEGF6, MEI1,
MELK, MEMO1, METAP2, METTL2B, METTL3, METTL5, METTL6, METTL9, MEX3C, MFAP1, MFAP3, MFF, MFGE8, MFHAS1, MFN1, MFN2, MFSD1, MFSD2A, MFSD8, MGAT1, MGAT3, MGLL, MGRN1, MIA3, MIB2,
MICAL2, MICAL3, MICALL2, MIDN, MIER1, MIER3, MIIP, MINK1, MINPP1, MIPEP, MIS12, MITD1, MKI67, MKLN1, MKRN1, MKS1, MLEC, MLH1, MLH3, MLKL, MLLT1, MLLT11, MLN, MLNR, MLPH,
MLST8, MLX, MLXIP, MLXIPL, MMAA, MMAB, MMACHC, MMADHC, MMEL1, MMP14, MMP24, MMP28, MMP9, MNS1, MOAP1, MOCS3, MOGS, MON1B, MORC2, MORC3, MORN1, MORN3, MORN5, MOV10L1, MOXD1,
MPDU1, MPHOSPH10, MPHOSPH6, MPP7, MPPE1, MPRIP, MPV17, MPZL3, MR1, MRGPRE, MRI1, MRO, MRPL10, MRPL12, MRPL13, MRPL16, MRPL2, MRPL23, MRPL24, MRPL27, MRPL3, MRPL30, MRPL33, MRPL39, MRPL40,
MRPL44, MRPL45, MRPL47, MRPL48, MRPL49, MRPL51, MRPL52, MRPL53, MRPL54, MRPS14, MRPS15, MRPS16, MRPS18C, MRPS21, MRPS23, MRPS25, MRPS26, MRPS27, MRPS33, MRPS34, MRRF, MS4A15, MS4A4A, MS4A6A, MSI1,
MSL1, MSL2, MSN, MSRA, MTA1, MTA2, MTA3, MTBP, MTF1, MTF2, MTFR1, MTG1, MTHFD1L, MTHFD2L, MTHFR, MTIF2, MTMR14, MTMR2, MTMR4, MTMR9, MTOR, MTPN, MTRF1L, MTSS1, MTTP,
MTUS2, MTX2, MTX3, MUC4, MUC6, MUL1, MUS81, MUTYH, MXD1, MXD3, MXI1, MYB, MYBBP1A, MYBL1, MYCBP2, MYEOV, MYF6, MYH7, MYH9, MYL10, MYL12B, MYL6B, MYL9, MYLK, MYLK2,
MYLK3, MYNN, MYO16, MYO18A, MYO19, MYO1B, MYO1C, MYO1D, MYO1F, MYO1G, MYO5A, MYO5C, MYO7A, MYO9B, MYOM2, MYPOP, MYRIP, MYT1, MYT1L, MZF1, N4BP1, N4BP2, N4BP2L2, NACA, NAGK,
NAIF1, NANP, NAP1L4, NARF, NAT10, NAV2, NBEAL1, NBEAL2, NBL1, NBPF1, NBPF10, NBR1, NCAPD3, NCAPG, NCAPG2, NCBP1, NCBP2, NCDN, NCEH1, NCF4, NCKAP1, NCKAP1L, NCKIPSD, NCOA4, NCOA7
